# Abnormal White Adipose Tissue Morphology MP:0002970

Organism: Mus musculus
Source: Enrichr library MGI Mammalian Phenotype Level 4 2024
Set type: genes associated with a phenotype
Resource: http://www.informatics.jax.org/

Genes (23):
Cyp19a1 Lep Rbl1 Steap4 Kdm3a Cideb Agtrap Sim1 Adipoq Ppargc1b Aebp1 Pparg Cebpa Bscl2 Ccdc92 Pnpla2 Lepr Lipe Opa3 Angptl6 Ffar4 Cidec Apmap
